Organism: Homo sapiens
Source: miEAA, GO Annotations indirect mature (part 1 of 2)

microRNAs (2553):
hsa-let-7a-2-3p, hsa-let-7a-3p, hsa-let-7a-5p, hsa-let-7b-3p, hsa-let-7b-5p, hsa-let-7c-3p, hsa-let-7c-5p, hsa-let-7d-3p, hsa-let-7d-5p, hsa-let-7e-3p, hsa-let-7e-5p, hsa-let-7f-1-3p, hsa-let-7f-2-3p, hsa-let-7f-5p, hsa-let-7g-3p, hsa-let-7g-5p, hsa-let-7i-3p, hsa-let-7i-5p, hsa-miR-1-3p, hsa-miR-1-5p, hsa-miR-100-3p, hsa-miR-100-5p, hsa-miR-101-3p, hsa-miR-101-5p, hsa-miR-103a-2-5p,
hsa-miR-103a-3p, hsa-miR-103b, hsa-miR-105-3p, hsa-miR-105-5p, hsa-miR-106a-3p, hsa-miR-106a-5p, hsa-miR-106b-3p, hsa-miR-106b-5p, hsa-miR-107, hsa-miR-10a-3p, hsa-miR-10a-5p, hsa-miR-10b-3p, hsa-miR-10b-5p, hsa-miR-1178-3p, hsa-miR-1178-5p, hsa-miR-1179, hsa-miR-1180-3p, hsa-miR-1180-5p, hsa-miR-1181, hsa-miR-1182, hsa-miR-1183, hsa-miR-1184, hsa-miR-1185-1-3p, hsa-miR-1185-2-3p, hsa-miR-1185-5p,
hsa-miR-1193, hsa-miR-1197, hsa-miR-1199-3p, hsa-miR-1199-5p, hsa-miR-1200, hsa-miR-1202, hsa-miR-1203, hsa-miR-1205, hsa-miR-1206, hsa-miR-1207-3p, hsa-miR-1207-5p, hsa-miR-1208, hsa-miR-122-3p, hsa-miR-122-5p, hsa-miR-1224-3p, hsa-miR-1224-5p, hsa-miR-1225-3p, hsa-miR-1225-5p, hsa-miR-1226-3p, hsa-miR-1226-5p, hsa-miR-1227-3p, hsa-miR-1227-5p, hsa-miR-1228-3p, hsa-miR-1228-5p, hsa-miR-1229-3p,
hsa-miR-1229-5p, hsa-miR-122b-3p, hsa-miR-122b-5p, hsa-miR-1231, hsa-miR-1233-3p, hsa-miR-1233-5p, hsa-miR-1234-3p, hsa-miR-1236-3p, hsa-miR-1236-5p, hsa-miR-1237-3p, hsa-miR-1237-5p, hsa-miR-1238-3p, hsa-miR-1238-5p, hsa-miR-124-3p, hsa-miR-124-5p, hsa-miR-1243, hsa-miR-1244, hsa-miR-1245a, hsa-miR-1245b-3p, hsa-miR-1245b-5p, hsa-miR-1246, hsa-miR-1247-3p, hsa-miR-1247-5p, hsa-miR-1248, hsa-miR-1249-5p,
hsa-miR-1250-3p, hsa-miR-1250-5p, hsa-miR-1251-3p, hsa-miR-1251-5p, hsa-miR-1252-3p, hsa-miR-1252-5p, hsa-miR-1253, hsa-miR-1255a, hsa-miR-1255b-2-3p, hsa-miR-1255b-5p, hsa-miR-1256, hsa-miR-1257, hsa-miR-1258, hsa-miR-125a-3p, hsa-miR-125a-5p, hsa-miR-125b-1-3p, hsa-miR-125b-2-3p, hsa-miR-125b-5p, hsa-miR-126-3p, hsa-miR-126-5p, hsa-miR-1260a, hsa-miR-1260b, hsa-miR-1261, hsa-miR-1262, hsa-miR-1263,
hsa-miR-1264, hsa-miR-1265, hsa-miR-1266-3p, hsa-miR-1266-5p, hsa-miR-1267, hsa-miR-1268a, hsa-miR-1268b, hsa-miR-1269a, hsa-miR-1269b, hsa-miR-127-3p, hsa-miR-127-5p, hsa-miR-1270, hsa-miR-1271-3p, hsa-miR-1271-5p, hsa-miR-1272, hsa-miR-1273c, hsa-miR-1273h-3p, hsa-miR-1273h-5p, hsa-miR-1275, hsa-miR-1276, hsa-miR-1277-3p, hsa-miR-1277-5p, hsa-miR-1278, hsa-miR-1279, hsa-miR-128-1-5p,
hsa-miR-128-2-5p, hsa-miR-128-3p, hsa-miR-1281, hsa-miR-1282, hsa-miR-1283, hsa-miR-1284, hsa-miR-1285-3p, hsa-miR-1285-5p, hsa-miR-1286, hsa-miR-1287-3p, hsa-miR-1287-5p, hsa-miR-1288-3p, hsa-miR-1288-5p, hsa-miR-1289, hsa-miR-129-1-3p, hsa-miR-129-2-3p, hsa-miR-129-5p, hsa-miR-1290, hsa-miR-1291, hsa-miR-1292-3p, hsa-miR-1292-5p, hsa-miR-1293, hsa-miR-1294, hsa-miR-1295a, hsa-miR-1295b-3p,
hsa-miR-1295b-5p, hsa-miR-1296-3p, hsa-miR-1296-5p, hsa-miR-1297, hsa-miR-1298-3p, hsa-miR-1298-5p, hsa-miR-1299, hsa-miR-1301-3p, hsa-miR-1301-5p, hsa-miR-1302, hsa-miR-1303, hsa-miR-1304-3p, hsa-miR-1304-5p, hsa-miR-1305, hsa-miR-1306-3p, hsa-miR-1306-5p, hsa-miR-1307-3p, hsa-miR-1307-5p, hsa-miR-130a-3p, hsa-miR-130a-5p, hsa-miR-130b-3p, hsa-miR-130b-5p, hsa-miR-132-3p, hsa-miR-132-5p, hsa-miR-1321,
hsa-miR-1322, hsa-miR-1323, hsa-miR-1324, hsa-miR-133a-3p, hsa-miR-133a-5p, hsa-miR-133b, hsa-miR-134-3p, hsa-miR-134-5p, hsa-miR-1343-3p, hsa-miR-1343-5p, hsa-miR-135a-3p, hsa-miR-135a-5p, hsa-miR-135b-3p, hsa-miR-135b-5p, hsa-miR-136-3p, hsa-miR-136-5p, hsa-miR-137-3p, hsa-miR-138-1-3p, hsa-miR-138-2-3p, hsa-miR-138-5p, hsa-miR-139-3p, hsa-miR-139-5p, hsa-miR-140-3p, hsa-miR-140-5p, hsa-miR-141-3p,
hsa-miR-141-5p, hsa-miR-142-3p, hsa-miR-142-5p, hsa-miR-143-3p, hsa-miR-143-5p, hsa-miR-144-3p, hsa-miR-144-5p, hsa-miR-145-3p, hsa-miR-145-5p, hsa-miR-1468-3p, hsa-miR-1468-5p, hsa-miR-1469, hsa-miR-146a-3p, hsa-miR-146a-5p, hsa-miR-146b-3p, hsa-miR-146b-5p, hsa-miR-1470, hsa-miR-1471, hsa-miR-147a, hsa-miR-147b-3p, hsa-miR-148a-3p, hsa-miR-148a-5p, hsa-miR-148b-3p, hsa-miR-148b-5p, hsa-miR-149-3p,
hsa-miR-149-5p, hsa-miR-150-3p, hsa-miR-150-5p, hsa-miR-151a-3p, hsa-miR-151a-5p, hsa-miR-151b, hsa-miR-152-3p, hsa-miR-152-5p, hsa-miR-153-3p, hsa-miR-153-5p, hsa-miR-1537-3p, hsa-miR-1537-5p, hsa-miR-1538, hsa-miR-1539, hsa-miR-154-3p, hsa-miR-154-5p, hsa-miR-155-3p, hsa-miR-155-5p, hsa-miR-1587, hsa-miR-15a-3p, hsa-miR-15a-5p, hsa-miR-15b-3p, hsa-miR-15b-5p, hsa-miR-16-1-3p, hsa-miR-16-2-3p,
hsa-miR-16-5p, hsa-miR-17-3p, hsa-miR-17-5p, hsa-miR-181a-2-3p, hsa-miR-181a-3p, hsa-miR-181a-5p, hsa-miR-181b-2-3p, hsa-miR-181b-3p, hsa-miR-181b-5p, hsa-miR-181c-3p, hsa-miR-181c-5p, hsa-miR-181d-3p, hsa-miR-181d-5p, hsa-miR-182-3p, hsa-miR-182-5p, hsa-miR-1825, hsa-miR-1827, hsa-miR-183-3p, hsa-miR-183-5p, hsa-miR-184, hsa-miR-185-3p, hsa-miR-185-5p, hsa-miR-186-3p, hsa-miR-186-5p, hsa-miR-187-3p,
hsa-miR-187-5p, hsa-miR-188-3p, hsa-miR-188-5p, hsa-miR-18a-3p, hsa-miR-18a-5p, hsa-miR-18b-3p, hsa-miR-18b-5p, hsa-miR-1908-3p, hsa-miR-1908-5p, hsa-miR-1909-3p, hsa-miR-1909-5p, hsa-miR-190a-3p, hsa-miR-190a-5p, hsa-miR-190b-5p, hsa-miR-191-3p, hsa-miR-191-5p, hsa-miR-1910-3p, hsa-miR-1910-5p, hsa-miR-1911-3p, hsa-miR-1911-5p, hsa-miR-1912-3p, hsa-miR-1913, hsa-miR-1914-3p, hsa-miR-1914-5p, hsa-miR-1915-3p,
hsa-miR-1915-5p, hsa-miR-192-3p, hsa-miR-192-5p, hsa-miR-193a-3p, hsa-miR-193a-5p, hsa-miR-193b-3p, hsa-miR-193b-5p, hsa-miR-194-3p, hsa-miR-194-5p, hsa-miR-195-3p, hsa-miR-195-5p, hsa-miR-196a-3p, hsa-miR-196a-5p, hsa-miR-196b-3p, hsa-miR-196b-5p, hsa-miR-197-3p, hsa-miR-197-5p, hsa-miR-1972, hsa-miR-1973, hsa-miR-1976, hsa-miR-198, hsa-miR-199a-3p, hsa-miR-199a-5p, hsa-miR-199b-3p, hsa-miR-199b-5p,
hsa-miR-19a-3p, hsa-miR-19a-5p, hsa-miR-19b-1-5p, hsa-miR-19b-2-5p, hsa-miR-19b-3p, hsa-miR-200a-3p, hsa-miR-200a-5p, hsa-miR-200b-3p, hsa-miR-200b-5p, hsa-miR-200c-3p, hsa-miR-200c-5p, hsa-miR-202-3p, hsa-miR-202-5p, hsa-miR-203a-3p, hsa-miR-203a-5p, hsa-miR-203b-3p, hsa-miR-203b-5p, hsa-miR-204-3p, hsa-miR-204-5p, hsa-miR-205-3p, hsa-miR-205-5p, hsa-miR-2052, hsa-miR-2053, hsa-miR-2054, hsa-miR-206,
hsa-miR-208a-3p, hsa-miR-208a-5p, hsa-miR-208b-3p, hsa-miR-208b-5p, hsa-miR-20a-3p, hsa-miR-20a-5p, hsa-miR-20b-3p, hsa-miR-20b-5p, hsa-miR-21-3p, hsa-miR-21-5p, hsa-miR-210-3p, hsa-miR-210-5p, hsa-miR-211-3p, hsa-miR-211-5p, hsa-miR-2110, hsa-miR-2113, hsa-miR-2114-3p, hsa-miR-2114-5p, hsa-miR-2115-3p, hsa-miR-2115-5p, hsa-miR-2116-3p, hsa-miR-2116-5p, hsa-miR-2117, hsa-miR-212-3p, hsa-miR-212-5p,
hsa-miR-214-3p, hsa-miR-214-5p, hsa-miR-215-3p, hsa-miR-215-5p, hsa-miR-216a-3p, hsa-miR-216a-5p, hsa-miR-216b-3p, hsa-miR-216b-5p, hsa-miR-217-5p, hsa-miR-218-1-3p, hsa-miR-218-2-3p, hsa-miR-218-5p, hsa-miR-219a-1-3p, hsa-miR-219a-2-3p, hsa-miR-219a-5p, hsa-miR-219b-3p, hsa-miR-219b-5p, hsa-miR-22-3p, hsa-miR-22-5p, hsa-miR-221-3p, hsa-miR-221-5p, hsa-miR-222-3p, hsa-miR-222-5p, hsa-miR-223-3p, hsa-miR-223-5p,
hsa-miR-224-3p, hsa-miR-224-5p, hsa-miR-2276-3p, hsa-miR-2276-5p, hsa-miR-2277-3p, hsa-miR-2277-5p, hsa-miR-2278, hsa-miR-2355-3p, hsa-miR-2355-5p, hsa-miR-2392, hsa-miR-23a-3p, hsa-miR-23a-5p, hsa-miR-23b-3p, hsa-miR-23b-5p, hsa-miR-23c, hsa-miR-24-1-5p, hsa-miR-24-2-5p, hsa-miR-24-3p, hsa-miR-2467-3p, hsa-miR-2467-5p, hsa-miR-25-3p, hsa-miR-25-5p, hsa-miR-2681-3p, hsa-miR-2681-5p, hsa-miR-2682-3p,
hsa-miR-2682-5p, hsa-miR-26a-1-3p, hsa-miR-26a-2-3p, hsa-miR-26a-5p, hsa-miR-26b-3p, hsa-miR-26b-5p, hsa-miR-27a-3p, hsa-miR-27a-5p, hsa-miR-27b-3p, hsa-miR-27b-5p, hsa-miR-28-3p, hsa-miR-28-5p, hsa-miR-2861, hsa-miR-2909, hsa-miR-296-3p, hsa-miR-296-5p, hsa-miR-297, hsa-miR-298, hsa-miR-299-3p, hsa-miR-299-5p, hsa-miR-29a-3p, hsa-miR-29a-5p, hsa-miR-29b-1-5p, hsa-miR-29b-2-5p, hsa-miR-29b-3p,
hsa-miR-29c-3p, hsa-miR-29c-5p, hsa-miR-300, hsa-miR-301a-3p, hsa-miR-301a-5p, hsa-miR-301b-3p, hsa-miR-301b-5p, hsa-miR-302a-3p, hsa-miR-302a-5p, hsa-miR-302b-3p, hsa-miR-302b-5p, hsa-miR-302c-3p, hsa-miR-302c-5p, hsa-miR-302d-3p, hsa-miR-302d-5p, hsa-miR-302e, hsa-miR-302f, hsa-miR-3064-3p, hsa-miR-3064-5p, hsa-miR-3065-3p, hsa-miR-3065-5p, hsa-miR-3074-3p, hsa-miR-3074-5p, hsa-miR-30a-3p, hsa-miR-30a-5p,
hsa-miR-30b-3p, hsa-miR-30b-5p, hsa-miR-30c-1-3p, hsa-miR-30c-2-3p, hsa-miR-30c-5p, hsa-miR-30d-3p, hsa-miR-30d-5p, hsa-miR-30e-3p, hsa-miR-30e-5p, hsa-miR-31-3p, hsa-miR-31-5p, hsa-miR-3115, hsa-miR-3116, hsa-miR-3117-3p, hsa-miR-3117-5p, hsa-miR-3118, hsa-miR-3119, hsa-miR-3120-3p, hsa-miR-3120-5p, hsa-miR-3121-3p, hsa-miR-3121-5p, hsa-miR-3122, hsa-miR-3123, hsa-miR-3124-3p, hsa-miR-3124-5p,
hsa-miR-3125, hsa-miR-3126-3p, hsa-miR-3126-5p, hsa-miR-3127-3p, hsa-miR-3127-5p, hsa-miR-3128, hsa-miR-3129-3p, hsa-miR-3129-5p, hsa-miR-3130-3p, hsa-miR-3130-5p, hsa-miR-3131, hsa-miR-3132, hsa-miR-3133, hsa-miR-3134, hsa-miR-3135a, hsa-miR-3135b, hsa-miR-3136-3p, hsa-miR-3136-5p, hsa-miR-3137, hsa-miR-3138, hsa-miR-3139, hsa-miR-3140-3p, hsa-miR-3140-5p, hsa-miR-3141, hsa-miR-3142,
hsa-miR-3143, hsa-miR-3144-3p, hsa-miR-3144-5p, hsa-miR-3145-3p, hsa-miR-3145-5p, hsa-miR-3146, hsa-miR-3147, hsa-miR-3148, hsa-miR-3149, hsa-miR-3150a-3p, hsa-miR-3150a-5p, hsa-miR-3150b-3p, hsa-miR-3150b-5p, hsa-miR-3151-3p, hsa-miR-3151-5p, hsa-miR-3152-3p, hsa-miR-3152-5p, hsa-miR-3153, hsa-miR-3154, hsa-miR-3155a, hsa-miR-3155b, hsa-miR-3156-3p, hsa-miR-3156-5p, hsa-miR-3157-3p, hsa-miR-3157-5p,
hsa-miR-3158-3p, hsa-miR-3158-5p, hsa-miR-3159, hsa-miR-3160-3p, hsa-miR-3160-5p, hsa-miR-3161, hsa-miR-3162-3p, hsa-miR-3162-5p, hsa-miR-3163, hsa-miR-3164, hsa-miR-3165, hsa-miR-3166, hsa-miR-3167, hsa-miR-3168, hsa-miR-3169, hsa-miR-3170, hsa-miR-3171, hsa-miR-3173-3p, hsa-miR-3173-5p, hsa-miR-3174, hsa-miR-3175, hsa-miR-3176, hsa-miR-3177-3p, hsa-miR-3177-5p, hsa-miR-3178,
hsa-miR-3179, hsa-miR-3180, hsa-miR-3180-3p, hsa-miR-3180-5p, hsa-miR-3181, hsa-miR-3182, hsa-miR-3183, hsa-miR-3184-3p, hsa-miR-3184-5p, hsa-miR-3185, hsa-miR-3186-3p, hsa-miR-3186-5p, hsa-miR-3187-3p, hsa-miR-3187-5p, hsa-miR-3188, hsa-miR-3189-3p, hsa-miR-3189-5p, hsa-miR-3190-3p, hsa-miR-3190-5p, hsa-miR-3191-3p, hsa-miR-3191-5p, hsa-miR-3192-3p, hsa-miR-3192-5p, hsa-miR-3193, hsa-miR-3194-3p,
hsa-miR-3194-5p, hsa-miR-3195, hsa-miR-3196, hsa-miR-3197, hsa-miR-3198, hsa-miR-3199, hsa-miR-32-3p, hsa-miR-32-5p, hsa-miR-3200-3p, hsa-miR-3200-5p, hsa-miR-3201, hsa-miR-3202, hsa-miR-320a-3p, hsa-miR-320b, hsa-miR-320c, hsa-miR-320d, hsa-miR-320e, hsa-miR-323a-3p, hsa-miR-323a-5p, hsa-miR-323b-3p, hsa-miR-323b-5p, hsa-miR-324-3p, hsa-miR-324-5p, hsa-miR-325, hsa-miR-326,
hsa-miR-328-3p, hsa-miR-328-5p, hsa-miR-329-3p, hsa-miR-329-5p, hsa-miR-330-3p, hsa-miR-330-5p, hsa-miR-331-3p, hsa-miR-331-5p, hsa-miR-335-3p, hsa-miR-335-5p, hsa-miR-337-3p, hsa-miR-337-5p, hsa-miR-338-3p, hsa-miR-338-5p, hsa-miR-339-3p, hsa-miR-339-5p, hsa-miR-33a-3p, hsa-miR-33a-5p, hsa-miR-33b-3p, hsa-miR-33b-5p, hsa-miR-340-3p, hsa-miR-340-5p, hsa-miR-342-3p, hsa-miR-342-5p, hsa-miR-345-3p,
hsa-miR-345-5p, hsa-miR-346, hsa-miR-34a-3p, hsa-miR-34a-5p, hsa-miR-34b-3p, hsa-miR-34b-5p, hsa-miR-34c-3p, hsa-miR-34c-5p, hsa-miR-3529-3p, hsa-miR-3529-5p, hsa-miR-3605-3p, hsa-miR-3605-5p, hsa-miR-3606-3p, hsa-miR-3606-5p, hsa-miR-3609, hsa-miR-361-3p, hsa-miR-361-5p, hsa-miR-3611, hsa-miR-3612, hsa-miR-3613-3p, hsa-miR-3613-5p, hsa-miR-3614-3p, hsa-miR-3614-5p, hsa-miR-3615, hsa-miR-3616-3p,
hsa-miR-3616-5p, hsa-miR-3617-3p, hsa-miR-3617-5p, hsa-miR-3618, hsa-miR-3619-3p, hsa-miR-3619-5p, hsa-miR-362-3p, hsa-miR-362-5p, hsa-miR-3620-3p, hsa-miR-3620-5p, hsa-miR-3621, hsa-miR-3622a-3p, hsa-miR-3622a-5p, hsa-miR-3622b-3p, hsa-miR-3622b-5p, hsa-miR-363-3p, hsa-miR-363-5p, hsa-miR-3646, hsa-miR-3648, hsa-miR-3649, hsa-miR-3650, hsa-miR-3651, hsa-miR-3652, hsa-miR-3654, hsa-miR-3655,
hsa-miR-3657, hsa-miR-3658, hsa-miR-3659, hsa-miR-365a-3p, hsa-miR-365a-5p, hsa-miR-365b-3p, hsa-miR-365b-5p, hsa-miR-3660, hsa-miR-3661, hsa-miR-3662, hsa-miR-3663-3p, hsa-miR-3663-5p, hsa-miR-3664-3p, hsa-miR-3664-5p, hsa-miR-3665, hsa-miR-3666, hsa-miR-3667-3p, hsa-miR-3667-5p, hsa-miR-3668, hsa-miR-367-3p, hsa-miR-367-5p, hsa-miR-3670, hsa-miR-3671, hsa-miR-3672, hsa-miR-3674,
hsa-miR-3675-3p, hsa-miR-3675-5p, hsa-miR-3677-3p, hsa-miR-3677-5p, hsa-miR-3678-3p, hsa-miR-3678-5p, hsa-miR-3679-3p, hsa-miR-3679-5p, hsa-miR-3680-3p, hsa-miR-3680-5p, hsa-miR-3681-3p, hsa-miR-3681-5p, hsa-miR-3682-3p, hsa-miR-3682-5p, hsa-miR-3683, hsa-miR-3684, hsa-miR-3685, hsa-miR-3686, hsa-miR-3688-3p, hsa-miR-3688-5p, hsa-miR-3689a-3p, hsa-miR-3689a-5p, hsa-miR-3689b-3p, hsa-miR-3689b-5p, hsa-miR-3689c,
hsa-miR-3689d, hsa-miR-3689e, hsa-miR-3689f, hsa-miR-369-3p, hsa-miR-369-5p, hsa-miR-3690, hsa-miR-3691-3p, hsa-miR-3691-5p, hsa-miR-3692-3p, hsa-miR-3692-5p, hsa-miR-370-3p, hsa-miR-370-5p, hsa-miR-3713, hsa-miR-3714, hsa-miR-371a-3p, hsa-miR-371a-5p, hsa-miR-371b-3p, hsa-miR-371b-5p, hsa-miR-372-3p, hsa-miR-372-5p, hsa-miR-373-3p, hsa-miR-373-5p, hsa-miR-374a-3p, hsa-miR-374a-5p, hsa-miR-374b-3p,
hsa-miR-374b-5p, hsa-miR-374c-3p, hsa-miR-374c-5p, hsa-miR-375-3p, hsa-miR-376a-2-5p, hsa-miR-376a-3p, hsa-miR-376a-5p, hsa-miR-376b-3p, hsa-miR-376b-5p, hsa-miR-376c-3p, hsa-miR-376c-5p, hsa-miR-377-3p, hsa-miR-377-5p, hsa-miR-378a-3p, hsa-miR-378a-5p, hsa-miR-378b, hsa-miR-378c, hsa-miR-378d, hsa-miR-378e, hsa-miR-378f, hsa-miR-378g, hsa-miR-378h, hsa-miR-378i, hsa-miR-378j, hsa-miR-379-3p,
hsa-miR-379-5p, hsa-miR-380-3p, hsa-miR-380-5p, hsa-miR-381-3p, hsa-miR-381-5p, hsa-miR-382-3p, hsa-miR-382-5p, hsa-miR-383-3p, hsa-miR-383-5p, hsa-miR-384, hsa-miR-3907, hsa-miR-3908, hsa-miR-3909, hsa-miR-3910, hsa-miR-3911, hsa-miR-3912-3p, hsa-miR-3912-5p, hsa-miR-3913-3p, hsa-miR-3913-5p, hsa-miR-3914, hsa-miR-3915, hsa-miR-3916, hsa-miR-3917, hsa-miR-3918, hsa-miR-3919,
hsa-miR-3920, hsa-miR-3921, hsa-miR-3922-3p, hsa-miR-3922-5p, hsa-miR-3923, hsa-miR-3924, hsa-miR-3925-3p, hsa-miR-3925-5p, hsa-miR-3926, hsa-miR-3927-3p, hsa-miR-3927-5p, hsa-miR-3928-3p, hsa-miR-3928-5p, hsa-miR-3929, hsa-miR-3934-3p, hsa-miR-3934-5p, hsa-miR-3935, hsa-miR-3936, hsa-miR-3937, hsa-miR-3938, hsa-miR-3939, hsa-miR-3940-3p, hsa-miR-3940-5p, hsa-miR-3941, hsa-miR-3942-3p,
hsa-miR-3942-5p, hsa-miR-3943, hsa-miR-3944-5p, hsa-miR-3945, hsa-miR-3960, hsa-miR-3972, hsa-miR-3973, hsa-miR-3974, hsa-miR-3975, hsa-miR-3976, hsa-miR-3977, hsa-miR-3978, hsa-miR-409-3p, hsa-miR-409-5p, hsa-miR-410-3p, hsa-miR-410-5p, hsa-miR-411-3p, hsa-miR-411-5p, hsa-miR-412-3p, hsa-miR-412-5p, hsa-miR-421, hsa-miR-422a, hsa-miR-423-3p, hsa-miR-423-5p, hsa-miR-424-3p,
hsa-miR-424-5p, hsa-miR-425-3p, hsa-miR-425-5p, hsa-miR-4251, hsa-miR-4252, hsa-miR-4253, hsa-miR-4254, hsa-miR-4255, hsa-miR-4256, hsa-miR-4257, hsa-miR-4258, hsa-miR-4259, hsa-miR-4260, hsa-miR-4261, hsa-miR-4262, hsa-miR-4263, hsa-miR-4264, hsa-miR-4265, hsa-miR-4266, hsa-miR-4267, hsa-miR-4268, hsa-miR-4269, hsa-miR-4270, hsa-miR-4271, hsa-miR-4272,
hsa-miR-4273, hsa-miR-4274, hsa-miR-4275, hsa-miR-4276, hsa-miR-4277, hsa-miR-4278, hsa-miR-4279, hsa-miR-4280, hsa-miR-4281, hsa-miR-4282, hsa-miR-4283, hsa-miR-4284, hsa-miR-4285, hsa-miR-4286, hsa-miR-4287, hsa-miR-4288, hsa-miR-4289, hsa-miR-429, hsa-miR-4290, hsa-miR-4291, hsa-miR-4292, hsa-miR-4293, hsa-miR-4294, hsa-miR-4295, hsa-miR-4296,
hsa-miR-4297, hsa-miR-4298, hsa-miR-4299, hsa-miR-4300, hsa-miR-4301, hsa-miR-4302, hsa-miR-4303, hsa-miR-4304, hsa-miR-4305, hsa-miR-4306, hsa-miR-4307, hsa-miR-4308, hsa-miR-4309, hsa-miR-431-3p, hsa-miR-431-5p, hsa-miR-4310, hsa-miR-4311, hsa-miR-4312, hsa-miR-4313, hsa-miR-4314, hsa-miR-4315, hsa-miR-4316, hsa-miR-4317, hsa-miR-4318, hsa-miR-4319,
hsa-miR-432-3p, hsa-miR-432-5p, hsa-miR-4320, hsa-miR-4321, hsa-miR-4322, hsa-miR-4323, hsa-miR-4324, hsa-miR-4325, hsa-miR-4326, hsa-miR-4327, hsa-miR-4328, hsa-miR-4329, hsa-miR-433-3p, hsa-miR-433-5p, hsa-miR-4330, hsa-miR-4418, hsa-miR-4420, hsa-miR-4421, hsa-miR-4422, hsa-miR-4423-3p, hsa-miR-4423-5p, hsa-miR-4424, hsa-miR-4425, hsa-miR-4426, hsa-miR-4427,
hsa-miR-4428, hsa-miR-4429, hsa-miR-4430, hsa-miR-4431, hsa-miR-4432, hsa-miR-4433a-3p, hsa-miR-4433a-5p, hsa-miR-4433b-3p, hsa-miR-4433b-5p, hsa-miR-4434, hsa-miR-4435, hsa-miR-4436a, hsa-miR-4436b-3p, hsa-miR-4436b-5p, hsa-miR-4437, hsa-miR-4438, hsa-miR-4439, hsa-miR-4440, hsa-miR-4441, hsa-miR-4442, hsa-miR-4443, hsa-miR-4444, hsa-miR-4445-3p, hsa-miR-4445-5p, hsa-miR-4446-3p,
hsa-miR-4446-5p, hsa-miR-4447, hsa-miR-4448, hsa-miR-4449, hsa-miR-4450, hsa-miR-4451, hsa-miR-4452, hsa-miR-4453, hsa-miR-4454, hsa-miR-4455, hsa-miR-4456, hsa-miR-4457, hsa-miR-4458, hsa-miR-4460, hsa-miR-4462, hsa-miR-4463, hsa-miR-4464, hsa-miR-4465, hsa-miR-4466, hsa-miR-4467, hsa-miR-4468, hsa-miR-4469, hsa-miR-4470, hsa-miR-4471, hsa-miR-4472,
hsa-miR-4473, hsa-miR-4474-3p, hsa-miR-4474-5p, hsa-miR-4475, hsa-miR-4476, hsa-miR-4477a, hsa-miR-4477b, hsa-miR-4478, hsa-miR-4479, hsa-miR-448, hsa-miR-4480, hsa-miR-4481, hsa-miR-4482-3p, hsa-miR-4482-5p, hsa-miR-4483, hsa-miR-4484, hsa-miR-4485-5p, hsa-miR-4486, hsa-miR-4487, hsa-miR-4488, hsa-miR-4489, hsa-miR-4490, hsa-miR-4491, hsa-miR-4492, hsa-miR-4493,
hsa-miR-4494, hsa-miR-4495, hsa-miR-4496, hsa-miR-4497, hsa-miR-4498, hsa-miR-4499, hsa-miR-449a, hsa-miR-449b-3p, hsa-miR-449b-5p, hsa-miR-449c-3p, hsa-miR-449c-5p, hsa-miR-4500, hsa-miR-4501, hsa-miR-4502, hsa-miR-4503, hsa-miR-4504, hsa-miR-4505, hsa-miR-4506, hsa-miR-4507, hsa-miR-4508, hsa-miR-4509, hsa-miR-450a-1-3p, hsa-miR-450a-2-3p, hsa-miR-450a-5p, hsa-miR-450b-3p,
hsa-miR-450b-5p, hsa-miR-4510, hsa-miR-4511, hsa-miR-4512, hsa-miR-4513, hsa-miR-4514, hsa-miR-4515, hsa-miR-4516, hsa-miR-4517, hsa-miR-4518, hsa-miR-4519, hsa-miR-451a, hsa-miR-451b, hsa-miR-452-3p, hsa-miR-452-5p, hsa-miR-4520-2-3p, hsa-miR-4520-3p, hsa-miR-4521, hsa-miR-4522, hsa-miR-4523, hsa-miR-4524a-3p, hsa-miR-4524a-5p, hsa-miR-4524b-3p, hsa-miR-4524b-5p, hsa-miR-4525,
hsa-miR-4526, hsa-miR-4527, hsa-miR-4528, hsa-miR-4529-3p, hsa-miR-4529-5p, hsa-miR-4530, hsa-miR-4531, hsa-miR-4533, hsa-miR-4534, hsa-miR-4535, hsa-miR-4536-3p, hsa-miR-4536-5p, hsa-miR-4537, hsa-miR-4538, hsa-miR-4539, hsa-miR-454-3p, hsa-miR-454-5p, hsa-miR-4540, hsa-miR-455-3p, hsa-miR-455-5p, hsa-miR-4632-3p, hsa-miR-4632-5p, hsa-miR-4633-3p, hsa-miR-4633-5p, hsa-miR-4634,
hsa-miR-4635, hsa-miR-4636, hsa-miR-4637, hsa-miR-4638-3p, hsa-miR-4638-5p, hsa-miR-4639-3p, hsa-miR-4639-5p, hsa-miR-4640-3p, hsa-miR-4640-5p, hsa-miR-4641, hsa-miR-4642, hsa-miR-4643, hsa-miR-4644, hsa-miR-4645-3p, hsa-miR-4645-5p, hsa-miR-4646-3p, hsa-miR-4646-5p, hsa-miR-4647, hsa-miR-4648, hsa-miR-4649-3p, hsa-miR-4649-5p, hsa-miR-4650-3p, hsa-miR-4650-5p, hsa-miR-4651, hsa-miR-4652-3p,
hsa-miR-4652-5p, hsa-miR-4653-3p, hsa-miR-4653-5p, hsa-miR-4654, hsa-miR-4655-3p, hsa-miR-4655-5p, hsa-miR-4656, hsa-miR-4657, hsa-miR-4658, hsa-miR-4659a-3p, hsa-miR-4659a-5p, hsa-miR-4659b-3p, hsa-miR-4659b-5p, hsa-miR-466, hsa-miR-4660, hsa-miR-4661-3p, hsa-miR-4661-5p, hsa-miR-4662a-3p, hsa-miR-4662a-5p, hsa-miR-4662b, hsa-miR-4663, hsa-miR-4664-3p, hsa-miR-4664-5p, hsa-miR-4665-3p, hsa-miR-4665-5p,
hsa-miR-4666a-3p, hsa-miR-4666a-5p, hsa-miR-4666b, hsa-miR-4667-3p, hsa-miR-4667-5p, hsa-miR-4668-3p, hsa-miR-4668-5p, hsa-miR-4669, hsa-miR-4670-3p, hsa-miR-4670-5p, hsa-miR-4671-3p, hsa-miR-4671-5p, hsa-miR-4672, hsa-miR-4673, hsa-miR-4674, hsa-miR-4675, hsa-miR-4676-3p, hsa-miR-4676-5p, hsa-miR-4677-3p, hsa-miR-4677-5p, hsa-miR-4678, hsa-miR-4679, hsa-miR-4680-3p, hsa-miR-4680-5p, hsa-miR-4681,
hsa-miR-4682, hsa-miR-4683, hsa-miR-4684-3p, hsa-miR-4684-5p, hsa-miR-4685-3p, hsa-miR-4685-5p, hsa-miR-4686, hsa-miR-4687-3p, hsa-miR-4687-5p, hsa-miR-4688, hsa-miR-4689, hsa-miR-4690-3p, hsa-miR-4690-5p, hsa-miR-4691-3p, hsa-miR-4691-5p, hsa-miR-4692, hsa-miR-4693-3p, hsa-miR-4693-5p, hsa-miR-4694-3p, hsa-miR-4694-5p, hsa-miR-4695-3p, hsa-miR-4695-5p, hsa-miR-4696, hsa-miR-4697-3p, hsa-miR-4697-5p,
hsa-miR-4698, hsa-miR-4699-3p, hsa-miR-4699-5p, hsa-miR-4700-3p, hsa-miR-4700-5p, hsa-miR-4701-3p, hsa-miR-4701-5p, hsa-miR-4703-3p, hsa-miR-4703-5p, hsa-miR-4704-3p, hsa-miR-4704-5p, hsa-miR-4705, hsa-miR-4706, hsa-miR-4707-3p, hsa-miR-4707-5p, hsa-miR-4708-3p, hsa-miR-4708-5p, hsa-miR-4709-3p, hsa-miR-4709-5p, hsa-miR-4710, hsa-miR-4711-3p, hsa-miR-4711-5p, hsa-miR-4712-3p, hsa-miR-4712-5p, hsa-miR-4713-3p,
hsa-miR-4713-5p, hsa-miR-4714-3p, hsa-miR-4714-5p, hsa-miR-4715-3p, hsa-miR-4715-5p, hsa-miR-4716-3p, hsa-miR-4716-5p, hsa-miR-4717-3p, hsa-miR-4717-5p, hsa-miR-4718, hsa-miR-4719, hsa-miR-4720-3p, hsa-miR-4720-5p, hsa-miR-4721, hsa-miR-4722-3p, hsa-miR-4722-5p, hsa-miR-4723-3p, hsa-miR-4723-5p, hsa-miR-4724-3p, hsa-miR-4724-5p, hsa-miR-4725-3p, hsa-miR-4725-5p, hsa-miR-4726-3p, hsa-miR-4726-5p, hsa-miR-4727-3p

microRNA set: nucleoplasm (GO:0005654)
